# SWI/SNF complex

Organism: Drosophila melanogaster
Source: Gene Ontology annotations
Aspect: cellular component
Evidence codes: IBA biological aspect of ancestor; IEA electronic annotation

A SWI/SNF-type complex that contains 8 to 14 proteins, including both conserved (core) and nonconserved components; contains the ATPase product of the yeast SNF2 or mammalian SMARCA4/BAF190A/BRG1 gene, or an ortholog thereof.

Genes annotated directly (2):
- mor (moira): part of, IBA; IEA
- osa (osa): part of, IEA; IBA

Genes annotated directly: part of, IBA (5):
Bap111, Bap55, Bap60, Bicra, polybromo

Identifier: GO:0016514
Synonyms: SWI-SNF complex
Parent terms: is a SWI/SNF superfamily-type complex
